Structure: adult fruitless pMP-f (female) neuron
Species: Drosophila melanogaster
Database: Alliance of Genome Resources curated wild-type expression
Description: Adult female fruitless neuron that develops from neuroblast DM6 (Ren et al., 2016) and has its cell body in the posterior medial protocerebrum (Cachero et al., 2010). There are approximately 20 of these cells per hemisphere (Cachero et al., 2010; Ren et al., 2016).
Identifier: FBbt:00110509
Synonyms: female P2e neuron; female pMP-f neuron
Parent terms: is a adult fruitless pMP-f neuron; part of female organism
Child terms with annotated genes: descending neuron of the posterior brain DNp36 (female) (2)

Genes expressed here (1):
- fru (fruitless): (adult stage, in situ reporter) PMID:27618265; (adult stage, in situ reporter) PMID:20832311

Further genes annotated to more specific terms (1):
VGlut
